Transcription factor: Mcm2 (Minichromosome maintenance 2)
Species: Drosophila melanogaster
Database: TransmiR v3, ChIP-seq

Level 1: binding at a predicted promoter (34):
dme-bantam, dme-mir-10, dme-mir-1001, dme-mir-1005, dme-mir-1013, dme-mir-10404, dme-mir-12, dme-mir-2282, dme-mir-2489, dme-mir-2493, dme-mir-275, dme-mir-278, dme-mir-279, dme-mir-283, dme-mir-2b-1, dme-mir-304, dme-mir-305, dme-mir-308, dme-mir-33, dme-mir-375, dme-mir-4951, dme-mir-4955, dme-mir-4957, dme-mir-4958, dme-mir-4968,
dme-mir-4972, dme-mir-4975, dme-mir-4984, dme-mir-9374, dme-mir-9377, dme-mir-954, dme-mir-967, dme-mir-986, dme-mir-996
